translocations
Homo sapiens, Harmonizome dataset GeneRIF Biological Term Annotations

Set type: biological term
Association: gene-biological term associations from literature-supported statements describing functions of genes
Measurement: association by literature curation

Genes (87):
- ACSF3 (acyl-CoA synthetase family member 3)
- AFF1 (ALF transcription elongation factor 1)
- ALK (ALK receptor tyrosine kinase)
- ATM (ATM serine/threonine kinase)
- AURKA (aurora kinase A)
- AURKB (aurora kinase B)
- BCL2 (BCL2 apoptosis regulator)
- BCL3 (BCL3 transcription coactivator)
- BCL6 (BCL6 transcription repressor)
- BCOR (BCL6 corepressor)
- BRCA1 (BRCA1 DNA repair associated)
- CBFA2T3 (CBFA2/RUNX1 partner transcriptional co-repressor 3)
- CCNB3 (cyclin B3)
- COL3A1 (collagen type III alpha 1 chain)
- CRLF2 (cytokine receptor like factor 2)
- CTCF (CCCTC-binding factor)
- DACH2 (dachshund family transcription factor 2)
- DEK (DEK proto-oncogene)
- DEPTOR (DEP domain containing MTOR interacting protein)
- ERCC5 (ERCC excision repair 5, endonuclease)
- ETV6 (ETS variant transcription factor 6)
- EWSR1 (EWS RNA binding protein 1)
- FGFR1 (fibroblast growth factor receptor 1)
- FGFR2 (fibroblast growth factor receptor 2)
- FGFR3 (fibroblast growth factor receptor 3)
- FLT3 (fms related receptor tyrosine kinase 3)
- FMR1 (fragile X messenger ribonucleoprotein 1)
- FOXG1 (forkhead box G1)
- FOXO1 (forkhead box O1)
- FOXP1 (forkhead box P1)
- GSX2 (GS homeobox 2)
- H2AX (H2A.X variant histone)
- HLA-DQB1 (major histocompatibility complex, class II, DQ beta 1)
- HMGA2 (high mobility group AT-hook 2)
- HOXA9 (homeobox A9)
- HOXB7 (homeobox B7)
- IGF1R (insulin like growth factor 1 receptor)
- IGH (immunoglobulin heavy locus)
- IGL (immunoglobulin lambda locus)
- IL3 (interleukin 3)
- IRF4 (interferon regulatory factor 4)
- JAK2 (Janus kinase 2)
- KLK5 (kallikrein related peptidase 5)
- KMT2A (lysine methyltransferase 2A)
- LIG4 (DNA ligase 4)
- MAF (MAF bZIP transcription factor)
- MALAT1 (metastasis associated lung adenocarcinoma transcript 1)
- MALT1 (MALT1 paracaspase)
- MBD4 (methyl-CpG binding domain 4, DNA glycosylase)
- MS4A1 (membrane spanning 4-domains A1)
- MYC (MYC proto-oncogene, bHLH transcription factor)
- NCOA1 (nuclear receptor coactivator 1)
- NHEJ1 (non-homologous end joining factor 1)
- NPM1 (nucleophosmin 1)
- NQO1 (NAD(P)H quinone dehydrogenase 1)
- NUP98 (nucleoporin 98 and 96 precursor)
- PARP1 (poly(ADP-ribose) polymerase 1)
- PAX3 (paired box 3)
- PAX5 (paired box 5)
- PEG3 (paternally expressed 3)
- PRDM16 (PR/SET domain 16)
- PTEN (phosphatase and tensin homolog)
- RAB2A (RAB2A, member RAS oncogene family)
- RAC2 (Rac family small GTPase 2)
- RAD51 (RAD51 recombinase)
- RELN (reelin)
- RET (ret proto-oncogene)
- ROS1 (ROS proto-oncogene 1, receptor tyrosine kinase)
- RUNX1 (RUNX family transcription factor 1)
- RUNX1T1 (RUNX1 partner transcriptional co-repressor 1)
- SETD2 (SET domain containing 2, histone lysine methyltransferase)
- SOX11 (SRY-box transcription factor 11)
- SOX9 (SRY-box transcription factor 9)
- SS18 (SS18 subunit of BAF chromatin remodeling complex)
- TACC1 (transforming acidic coiled-coil containing protein 1)
- TACC3 (transforming acidic coiled-coil containing protein 3)
- TAL1 (TAL bHLH transcription factor 1, erythroid differentiation factor)
- TCF3 (transcription factor 3)
- TERT (telomerase reverse transcriptase)
- TFE3 (transcription factor binding to IGHM enhancer 3)
- TLX3 (T cell leukemia homeobox 3)
- TOP2A (DNA topoisomerase II alpha)
- TOP3B (DNA topoisomerase III beta)
- TP53 (tumor protein p53)
- TREX2 (three prime repair exonuclease 2)
- WRN (WRN RecQ like helicase)
- XRCC4 (X-ray repair cross complementing 4)
